Disease: familial erythrocytosis 4
Species: Mus musculus
Database: Alliance of Genome Resources disease annotations
Description: A primary polycythemia that has material basis in autosomal dominant inheritance of gain-of-function mutations in the EPAS1 gene on chromosome 2p21.
Identifier: DOID:0080339
Synonyms: ECYT4; EPAS1-RELATED CONDITION
Parent terms: is a primary polycythemia
Evidence codes: IEA electronic annotation

Associated genes (1):
- Epas1 (endothelial PAS domain protein 1): implicated via orthology, IEA based on EPAS1 (Hsa)
